RNA polymerase II CTD heptapeptide repeat S2 kinase activity
Candida parapsilosis CDC317, Gene Ontology annotations

Catalysis of the reaction: ATP + RNA polymerase II large subunit CTD heptapeptide repeat (consensus YSPTSPS) = ADP + H+ + RNA polymerase II large subunit phosphoserine (position 2).

Identifier: GO:0140834
Synonyms: RNA polymerase II C-terminal domain S2 kinase activity
Parent terms: is a RNA polymerase II CTD heptapeptide repeat kinase activity
Aspect: molecular function
Evidence codes: IEA electronic annotation

Genes annotated directly (1):
- CPAR2_405120 (cyclin-dependent serine/threonine protein kinase): enables, IEA
